Gene set: Language Development Disorders
Species: Homo sapiens
Database: Harmonizome dataset HuGE Navigator Gene-Phenotype Associations
Set type: phenotype
Association: gene-phenotype associations by automated GWAS curation
Measurement: genetic association by text-mining

Genes (28):
ARNT2, ATP2C2, CD38, CMIP, CNTNAP2, COL4A2, CYAT1, DCDC2, DNAAF4, EN2, FOXP2, GAMT, GCFC2, GJB2, GLRA1, GLRB, GRM7, GTF2I, KIAA0319, NDST4, NRXN1, OXT, ROBO1, SIM1, SLC6A5,
STX1A, WNT2, ZNF385D
